Gene set: LY-294002
Species: Homo sapiens
Database: Harmonizome dataset DGIdb Drug Targets 2026
Link: https://dgidb.org/results?searchType=drug&searchTerms=LY-294002
Set type: drug
Association: protein-drug associations by data aggregation and curation
Measurement: association by data aggregation

Genes (15):
BRD3, BRD2, CDK8, AKT1, BRD4, PIK3CA, MTOR, NFKB1, PIK3CD, PIK3CB, PIK3CG, CBX1, CYP1A2, CYP2D6, NFE2L2
